Organism: Homo sapiens
Source: ChEA3 tissue library, breast
Content: genes co-expressed with the factor in samples of this tissue

Co-expressed genes (300):
EPB41L5, SIKE1, BAGE2, ZNF572, INPP4B, VANGL1, RP13-359K18.1, CSDE1, RP11-556O9.4, SPTSSB, FAM106DP, HTR1E, ATP9A, APPBP2, MB21D2, RP3-382I10.7, RPS6KB1, PRELID3B, NRAS, OR8D1, BRWD1, ZNF217, EPHA4, DDX6, TIMM9P2,
TPTE, PDS5B, SCAND3P1, TLK2, TMEM256P2, TRIQK, PAWR, LXN, DHX40, CDYL2, NMD3, ZNF627, CHD6, TRIM37, SACK1B, SPOPL, MED13, NBEA, ARHGAP12, PPP6R3, DCDC2, NRCAM, BCAS2, RNF139, SLC25A24,
INTS2, SYTL2, RP11-382A20.3, ADAMTS19, PLEKHF2, TOP2B, MAP10, CLTC, ZNF12, ZFP1, ZFP62, NBN, ADGRG6, HENMT1, PPP1R15B, RANBP17, RBAK, TUBB8P1, HEATR6, UBL3, DCP2, HMGN1, ST8SIA4, PLCG2, SLC35A1,
MYO1B, PSMD6, GPHRB, ZNF845, SEC22B, FAM171B, BRIP1, NCOA3, KDM5B, USP32, DPY19L4, RAB22A, MREG, SYT10, SP3, CCSER1, ZNF75D, CSTF1, HNRNPA1P29, RP5-827A12.2, ZNF140, CEP15, PRKAR1A, GLRX5, ZNF564,
ZNF433, TRPM7, ZDHHC20, PRMT6, DMXL2, EEIG2, ATMIN, WWOX, RPL7P29, TBC1D30, VN1R83P, UBA5, SLC2A3P4, RP11-479I16.2, CCDC170, RPE, TASP1, SYDE2, VMP1, SH3YL1, TYW2, MBNL3, SLC9A2, TUBD1, RBM12B,
FAM199X, SMG8, EIF4B, ERCC6L2, ZNF443, GAPVD1, OSGIN2, TBK1, SMIM14, STX6, SMARCD2, ZMYM2, LRRC1, ATAD2B, PRICKLE2, BCAS1, PPP1R3D, COIL, AGGF1, SPICE1, ZMYND11, PPM1D, ARPP19, BCAS3, FAM185A,
RMDN1, HIPK1, CPNE3, SEMA3C, ZNF823, NRBP1, SAMD15, PFDN4, CAND1, NELFCD, TRIM33, AP4E1, RTF2, UGDH, THOC7, UBE4A, TOGARAM1, SKA2, CYRIB, ANKIB1, DNAJC22, PARD6B, XIAP, CMTR2, SUMO3,
FTSJ3, ISOC1, PLLP, FUT9, PLCB1, HECTD1, NEBL, ZBTB33, RP11-15E18.5, TATDN2P3, HTR2C, VSIG10, TDRKH, B3GALNT1, NUCKS1, SETD3, SOCS4, SNX4, COG3, SGCG, NOL11, ZNF510, PSMC1P7, TATDN1, ZBTB6,
ZNF148, LEO1, RPL30, CCDC47, GNA13, EIF3E, ZNF624, SLC44A1, MIER3, LMBR1, KMT5B, SCAMP1, DCAF13, ZNF254, PSPC1, SACK1A, ZDHHC23, ASB7, RP4-591B8.2, TSPYL1, N4BP3, WDR74, C3orf38, C18ORF21, TCFL5,
MAPK6, DPM1, UBR3, AZIN1, GZF1, RPL12, LRRC37A16P, KRT18, DSCAM, GID8, VMA21, NSMCE2, FAM91A1, RP5-1049G16.4, ZNF14, KLHL12, ZNF252P, BAMBI, ASAH2B, ATPSCKMT, H3C6, PDE8A, PCDHAC2, ATP2B1, CRNKL1,
RPL7P39, SFXN1, ORC5, DICER1, ZNF761, TAF7, FAM217B, MATR3, EPHA7, CERS2, SETDB1, H1-5, TMEM150C, TADA1, CYCSP41, FHIP2A, VIRMA, FBXO21, KLHL28, PCMTD2, FBXW11, SIX4, GAN, COP1, PCDHA11,
KAT14, RP11-556O9.3, PUS7, HLTF, CFAP206, SPPL2A, ZEB2P1, IGSF3, SLC38A1, RPL5P13, PTPN4, H3C8, NRIP1, BIRC6, OTUD6B, ZNF410, FAM120AOS, ZBTB1, MYO5C, STXBP3, H2AC21, E2F6, SQLE, DHX9, RGS9BP

Transcription factor: DMRTA1 (DMRT like family A1)
